Gene list: response to vitamin e
Species: Homo sapiens
Database: Harmonizome dataset GO Biological Process Annotations 2015
Description: Any process that results in a change in state or activity of a cell or an organism (in terms of movement, secretion, enzyme production, gene expression, etc.) as a result of a vitamin E stimulus. (Gene Ontology, GO_0033197)
Link: http://amigo.geneontology.org/amigo/term/GO:0033197
Set type: biological process

Genes (12):
- ADA (adenosine deaminase)
- ARG1 (arginase 1)
- BECN1 (beclin 1)
- CAT (catalase)
- CCND1 (cyclin D1)
- COL1A1 (collagen type I alpha 1 chain)
- CYP11A1 (cytochrome P450 family 11 subfamily A member 1)
- FKBP1B (FKBP prolyl isomerase 1B)
- HMGCS1 (3-hydroxy-3-methylglutaryl-CoA synthase 1)
- IGF1R (insulin like growth factor 1 receptor)
- LEP (leptin)
- PPARG (peroxisome proliferator activated receptor gamma)
